macrophage activation involved in immune response
Mus musculus, Gene Ontology annotations

A change in morphology and behavior of a macrophage resulting from exposure to a cytokine, chemokine, cellular ligand, or soluble factor, leading to the initiation or perpetuation of an immune response.

Identifier: GO:0002281
Synonyms: macrophage polarization involved in immune response
Parent terms: is a leukocyte activation involved in immune response; is a macrophage activation; part of myeloid cell activation involved in immune response
Child terms with annotated genes: microglial cell activation involved in immune response (5)
Aspect: biological process
Evidence codes: IBA biological aspect of ancestor; IDA direct assay; IEA electronic annotation; IMP mutant phenotype; ISO sequence orthology; ISS sequence or structural similarity

Genes annotated directly (18):
- Syk (spleen tyrosine kinase): involved in, IMP PMID:17086186; IBA
- Ticam1 (TIR domain containing adaptor molecule 1): acts upstream of or within, IMP PMID:12872135
- Trex1 (three prime repair exonuclease 1): acts upstream of or within, IMP PMID:24218451
- Nmi (N-myc (and STAT) interactor): involved in, ISS; IEA; ISO
- Prkce (protein kinase C, epsilon): acts upstream of or within, IMP PMID:11696589
- Il33 (interleukin 33): involved in, IDA PMID:21494550
- Ifi35 (interferon-induced protein 35): involved in, ISS; IEA; ISO
- Lbp (lipopolysaccharide binding protein): involved in, IDA PMID:12932360; IBA; IEA; ISO
- Hmgb1 (high mobility group box 1): involved in, IMP PMID:19890330
- Havcr2 (hepatitis A virus cellular receptor 2): involved in, IMP PMID:22842346
- Ifng (interferon gamma): involved in, ISO
- Dysf (dysferlin): acts upstream of or within, IMP PMID:18276788; ISO PMID:18276788 | involved in, IEA
- Sucnr1 (succinate receptor 1): acts upstream of or within, IMP PMID:27481132
- Tyrobp (TYRO protein tyrosine kinase binding protein): involved in, IMP PMID:17086186
- Tnf (tumor necrosis factor): involved in, IMP (part of cellular response to lipopolysaccharide; part of cellular response to type II interferon; occurs in bone marrow macrophage) PMID:29849090
- Plcg2 (phospholipase C, gamma 2): involved in, IMP (occurs in macrophage; part of response to yeast) PMID:22041900
- Ifnb1 (interferon beta 1, fibroblast): involved in, ISO
- Sbno2 (strawberry notch 2): involved in, IMP PMID:18025162; IBA; IEA; ISO

Further genes annotated to more specific terms (3):
Grn, Trem2, Cx3cr1
